# senile cataract

Organism: Saccharomyces cerevisiae S288C
Source: Alliance of Genome Resources disease annotations
Evidence codes: IEA electronic annotation

A cataract that is characterized by thickening and loss of transparency of the lens with age progression, caused by a multifactorial etiology related to aging.

Associated genes (13):
- CTA1 (catalase A): marker via orthology, IEA based on CAT (Hsa)
- CTT1 (catalase T): marker via orthology, IEA based on CAT (Hsa)
- GLR1 (glutathione-disulfide reductase GLR1): marker via orthology, IEA based on GSR (Hsa)
- GTT2 (glutathione transferase GTT2): implicated via orthology, IEA based on GSTT1 (Hsa)
- HST1 (histone deacetylase HST1): marker via orthology, IEA based on SIRT1 (Hsa)
- OGG1 (8-oxoguanine glycosylase OGG1): implicated via orthology, IEA based on OGG1 (Hsa)
- RAD3 (TFIIH/NER complex ATP-dependent 5'-3' DNA helicase subunit RAD3): implicated via orthology, IEA based on ERCC2 (Hsa)
- SIR2 (NAD-dependent histone deacetylase SIR2): marker via orthology, IEA based on SIRT1 (Hsa)
- SSA1 (Hsp70 family ATPase SSA1): implicated via orthology, IEA based on HSPA1B (Hsa)
- SSA2 (Hsp70 family chaperone SSA2): implicated via orthology, IEA based on HSPA1B (Hsa)
- SSA3 (Hsp70 family ATPase SSA3): implicated via orthology, IEA based on HSPA1B (Hsa)
- SSA4 (Hsp70 family chaperone SSA4): implicated via orthology, IEA based on HSPA1B (Hsa)
- TEL1 (DNA-binding protein kinase TEL1): implicated via orthology, IEA based on ATM (Hsa)

Identifier: DOID:9669
Synonyms: age-related cataract
Parent terms: is a cataract; is a Diseases of the Aged
